TM2D1
Homo sapiens, miEAA, NPInter mature

microRNAs (44):
- hsa-miR-125b-5p
- hsa-miR-4284
- hsa-miR-485-3p
- hsa-miR-212-5p
- hsa-miR-708-3p
- hsa-miR-25-3p
- hsa-miR-384
- hsa-miR-431-5p
- hsa-miR-339-5p
- hsa-miR-429
- hsa-miR-374c-5p
- hsa-miR-125a-3p
- hsa-miR-665
- hsa-miR-186-3p
- hsa-miR-33a-3p
- hsa-miR-299-3p
- hsa-miR-151a-3p
- hsa-miR-367-3p
- hsa-miR-484
- hsa-miR-30e-3p
- hsa-miR-650
- hsa-miR-543
- hsa-miR-370-3p
- hsa-miR-200c-3p
- hsa-miR-10a-3p
- hsa-miR-493-5p
- hsa-miR-33b-3p
- hsa-miR-200b-5p
- hsa-miR-10b-3p
- hsa-miR-24-2-5p
- hsa-miR-3173-3p
- hsa-miR-3188
- hsa-miR-668-3p
- hsa-miR-3155a
- hsa-miR-92b-3p
- hsa-miR-655-3p
- hsa-miR-3118
- hsa-miR-155-3p
- hsa-miR-4319
- hsa-miR-6884-5p
- hsa-miR-149-3p
- hsa-miR-28-3p
- hsa-miR-582-3p
- hsa-miR-494-3p
